Phenotype: Cone-shaped epiphyses of phalanges 2 to 5
Species: Homo sapiens
Database: Human Phenotype Ontology gene annotations
Identifier: HP:0006035
Synonyms: Cone-shaped end part of digital bones 2 to 5
Parent terms: is a Cone-shaped epiphyses of the phalanges of the hand

Genes with this phenotype in their diseases (2):
- EVC2 (EvC ciliary complex subunit 2): Ellis-van Creveld syndrome (OMIM:225500)
- EVC (EvC ciliary complex subunit 1): Ellis-van Creveld syndrome (OMIM:225500)
